regulation of telomere capping
Homo sapiens, Harmonizome dataset GO Biological Process Annotations 2023

Link: http://amigo.geneontology.org/amigo/term/GO_1904353
Set type: biological process
Association: gene-biological process associations from curated gene annotations
Measurement: association by literature curation

Genes (23):
- TNKS (tankyrase)
- RAD50 (RAD50 double strand break repair protein)
- NBN (nibrin)
- MAPKAPK5 (MAPK activated protein kinase 5)
- MAPK15 (mitogen-activated protein kinase 15)
- ATM (ATM serine/threonine kinase)
- NEK2 (NIMA related kinase 2)
- RTEL1 (regulator of telomere elongation helicase 1)
- SMG6 (SMG6 nonsense mediated mRNA decay factor)
- TERF2 (telomeric repeat binding factor 2)
- MAPK3 (mitogen-activated protein kinase 3)
- NEK7 (NIMA related kinase 7)
- NABP2 (nucleic acid binding protein 2)
- HNRNPD (heterogeneous nuclear ribonucleoprotein D)
- AURKB (aurora kinase B)
- PNKP (polynucleotide kinase 3'-phosphatase)
- MAP2K7 (mitogen-activated protein kinase kinase 7)
- MAP3K4 (mitogen-activated protein kinase kinase kinase 4)
- MAPK1 (mitogen-activated protein kinase 1)
- USP7 (ubiquitin specific peptidase 7)
- PKIB (cAMP-dependent protein kinase inhibitor beta)
- PRKCQ (protein kinase C theta)
- TNKS2 (tankyrase 2)
